GO term: type 1 angiotensin receptor binding
Species: Macaca mulatta
Database: Gene Ontology annotations
Description: Binding to a type 1 angiotensin receptor.
Identifier: GO:0031702
Synonyms: AT1 receptor binding
Parent terms: is a angiotensin receptor binding
Aspect: molecular function
Evidence codes: IEA electronic annotation

Genes annotated directly (2):
- AGT (angiotensinogen): enables, IEA
- BDKRB2 (bradykinin receptor B2): enables, IEA
